positive regulation of steroid biosynthetic process
Canis lupus familiaris, Gene Ontology annotations

Any process that increases the frequency, rate or extent of the chemical reactions and pathways resulting in the formation of steroids, compounds with a 1,2,cyclopentanoperhydrophenanthrene nucleus.

Identifier: GO:0010893
Parent terms: is a positive regulation of steroid metabolic process; is a positive regulation of lipid biosynthetic process; is a regulation of steroid biosynthetic process
Regulates: positively regulates steroid biosynthetic process
Child terms with annotated genes: positive regulation of vitamin D biosynthetic process (2); positive regulation of bile acid biosynthetic process (3); positive regulation of sterol biosynthetic process (8)
Aspect: biological process
Evidence codes: IEA electronic annotation; ISS sequence or structural similarity

Genes annotated directly (1):
- CGA (glycoprotein hormones, alpha polypeptide): involved in, IEA; ISS

Further genes annotated to more specific terms (13):
ABCG4 FGF1 GNAI1 IFNG MAPK1 MBTPS2 NR1D1 PAQR3 PRKACA SCAP STAR STARD4 TNF
